Disease: hereditary lymphedema IA
Species: Mus musculus
Database: Alliance of Genome Resources disease annotations
Description: A hereditary lymphedema characterized by autosomal dominant inheritance that has material basis in mutation in the FLT4 gene on chromosome 5q35.
Identifier: DOID:0070210
Synonyms: early-onset primary congenital lymphedema; hereditary lymphedema type I; LMPH1A; LMPHM1; LYMPHATIC MALFORMATION 1; MILROY DISEASE LYMPHEDEMA
Parent terms: is a hereditary lymphedema; is a autosomal dominant disease
Evidence codes: IEA electronic annotation

Associated genes (1):
- Flt4 (FMS-like tyrosine kinase 4): implicated via orthology, IEA based on FLT4 (Hsa)
